Set: COS domain
Species: Homo sapiens
Database: Harmonizome dataset InterPro Predicted Protein Domain Annotations
Link: https://www.ebi.ac.uk/interpro/entry/IPR017903
Set type: protein domain
Association: protein-protein domain associations by sequence similarity to domain signatures
Measurement: association by computational motif search

Genes (12):
- TRIM55 (tripartite motif containing 55)
- TRIM9 (tripartite motif containing 9)
- TRIM67 (tripartite motif containing 67)
- FSD1 (fibronectin type III and SPRY domain containing 1)
- TRIM63 (tripartite motif containing 63)
- MID1 (midline 1)
- TRIM46 (tripartite motif containing 46)
- FSD1L (fibronectin type III and SPRY domain containing 1 like)
- MID2 (midline 2)
- TRIM36 (tripartite motif containing 36)
- TRIM42 (tripartite motif containing 42)
- TRIM54 (tripartite motif containing 54)
